Disease: megalencephalic leukoencephalopathy with subcortical cysts 1
Species: Mus musculus
Database: Rat Genome Database disease ontology annotations
Description: A megalencephalic leukoencephalopathy with subcortical cysts characterized by early-onset macrocephaly and delayed-onset neurologic deterioration, including cerebellar ataxia, spasticity, epilepsy, and mild cognitive decline, that has material basis in homozygous or compound heterozygous mutation in the MLC1 gene on chromosome 22q13.
Identifier: DOID:0080316
Synonyms: MLC1; MLC1-RELATED CONDITION; Van Der Knaap disease
Parent terms: is a autosomal recessive disease; is a megalencephalic leukoencephalopathy with subcortical cysts
Evidence codes: IAGP association of genotype and phenotype; ISO sequence orthology

Genes annotated directly (2):
- Mlc1 (megalencephalic leukoencephalopathy with subcortical cysts 1 homolog (human)): IAGP from MouseDO; ISO from OMIM; ISO from ClinVar PMID:11254442
- Hepacam (hepatocyte cell adhesion molecule): ISO from ClinVar PMID:25741868
